Organism: Homo sapiens
Source: Enrichr library Rummagene transcription factors
Set type: gene sets mined from supplementary tables of open-access papers
Resource: https://rummagene.com/

Genes (30):
ABCG2, AMPD3, ARL6IP5, CCR1, CNKSR1, CXCR4, DDIT4, DNASE2, ECE2, ENC1, FKBP14, GADD45G, GGA2, LTBR, LZTFL1, MYH14, NIBAN2, OVOL1, PCSK5, PDE1B, PMP22, PTGES, RB1, RGS5, SLC3A1,
TJAP1, TMPRSS15, TNK1, TXNRD1, ZZEF1

Gene set: PMC2785767-1741-7007-7-79-S2.DOC-4-Day 28 IN Vs OUT 4 TCF23
Study: PMC2785767
